germ plasm
Homo sapiens, Harmonizome dataset COMPARTMENTS Curated Protein Localization Evidence Scores

Differentiated cytoplasm associated with a pole of an oocyte, egg or early embryo that will be inherited by the cells that will give rise to the germ line. (Gene Ontology, GO_0060293)

Set type: cellular component
Association: protein-cellular component associations by integrating evidence from manual literature curation
Measurement: association by literature curation

Genes (14):
- CARHSP1 (calcium regulated heat stable protein 1)
- PIWIL1 (piwi like RNA-mediated gene silencing 1)
- PIWIL2 (piwi like RNA-mediated gene silencing 2)
- PIWIL4 (piwi like RNA-mediated gene silencing 4)
- HENMT1 (HEN methyltransferase 1)
- TDRD5 (tudor domain containing 5)
- ASZ1 (ankyrin repeat, SAM and basic leucine zipper domain containing 1)
- TDRD1 (tudor domain containing 1)
- TDRD9 (tudor domain containing 9)
- TDRKH (tudor and KH domain containing)
- DDX4 (DEAD-box helicase 4)
- MAEL (maelstrom spermatogenic transposon silencer)
- TDRD7 (tudor domain containing 7)
- TDRD6 (tudor domain containing 6)
